# catecholaminergic polymorphic ventricular tachycardia 3

Organism: Homo sapiens
Source: GenCC gene-disease validity submissions

Genes (1):
- TECRL (trans-2,3-enoyl-CoA reductase like): limited (autosomal recessive, Ambry Genetics); moderate (autosomal recessive, Genomics England PanelApp); strong (autosomal recessive, Labcorp Genetics (formerly Invitae)) PMID:27861123 PMID:30790670; strong (autosomal recessive, PanelApp Australia) PMID:17666061 PMID:27861123; 2 more

Identifier: MONDO:0013529
